# methyl/ethyl malonyl-CoA decarboxylase activity

Organism: Homo sapiens
Source: Gene Ontology annotations
Aspect: molecular function
Evidence codes: EXP inferred from experiment; IEA electronic annotation; ISS sequence or structural similarity

Catalysis of the reaction: (S)-methylmalonyl-CoA + H+ = CO2 + propanoyl-CoA or (2S)-ethylmalonyl-CoA + H+ = butanoyl-CoA + CO2.

Genes annotated directly (1):
- ECHDC1 (ethylmalonyl-CoA decarboxylase 1): enables, EXP PMID:22016388; IEA; ISS

Identifier: GO:0004492
Parent terms: is a carboxy-lyase activity
